Organism: Canis lupus familiaris
Source: Gene Ontology annotations
Aspect: molecular function
Evidence codes: IBA biological aspect of ancestor; IEA electronic annotation

Genes annotated directly (2):
- SLC25A33 (solute carrier family 25 member 33): enables, IEA; IBA
- SLC25A36 (solute carrier family 25 member 36): enables, IEA; IBA

GO term: pyrimidine nucleotide transmembrane transporter activity
Enables the transfer of a pyrimidine nucleotide, any compound consisting of a pyrimidine nucleoside esterified with (ortho)phosphate, from one side of a membrane to the other.
Identifier: GO:0015218
Parent terms: is a nucleotide transmembrane transporter activity
